cell wall organization or biogenesis
Saccharomyces cerevisiae S288C, Gene Ontology annotations

A process that results in the biosynthesis of constituent macromolecules, assembly, arrangement of constituent parts, or disassembly of a cell wall.

Identifier: GO:0071554
Synonyms: cell wall organisation or biogenesis; cell wall organization or biogenesis at cellular level; cellular cell wall organisation or biogenesis; cellular cell wall organization or biogenesis
Parent terms: is a cellular process
Child terms with annotated genes: cell wall biogenesis (100); cell wall macromolecule metabolic process (35); cell wall organization (190); fungal-type cell wall organization or biogenesis (212)
Aspect: biological process
Evidence codes: IEA electronic annotation; IMP mutant phenotype

Genes annotated directly (2):
- SLA1 (cytoskeletal protein-binding protein SLA1): involved in, IEA
- WHI3 (mRNA-binding protein WHI3): involved in, IMP PMID:18667435

Further genes annotated to more specific terms (234):
ACK1, ACT1, ADY3, AMA1, ANP1, ARP2, BAR1, BGL2, BIT61, BPH1, CCW12, CCW14, CDA1, CDA2, CDC37, CHS3, CHS5, CIS3, CMP2, CNA1, CRH1, CRR1, CSR2, CWH41, CWH43,
CWP1, CWP2, DAN1, DAN4, DCW1, DFG5, DIT1, DIT2, DON1, DTR1, ECM33, ECM9, EMW1, END3, ERI1, EXG1, EXG2, FAT3, FKS1, FKS3, FLC1, FLC2, FMP45, GAA1, GAB1,
GAS1, GAS2, GAS3, GAS4, GAS5, GIP1, GON7, GPI1, GPI14, GPI15, GPI16, GPI17, GPI18, GPI19, GPI2, GPI8, GSC2, GTB1, HKR1, HLR1, HOC1, HPF1, HRD1, HSP150, INA1,
IRC18, IRE1, IRS4, KAR2, KDX1, KIC1, KNH1, KRE1, KRE2, KRE5, KRE6, KRE9, KTR2, KTR6, KTR7, LDO16, LDS1, LDS2, LOH1, LRE1, LST8, MHP1, MID2, MKC7, MNN10,
MNN11, MNN2, MNN5, MNN9, MRX18, MSB2, MSG5, MTL1, MUM3, MYO3, MYO5, NAG1, NBP2, NCA3, NCW2, OSW1, OSW2, OSW7, PAN1, PAU1, PAU10, PAU11, PAU12, PAU13, PAU14,
PAU15, PAU16, PAU17, PAU18, PAU19, PAU2, PAU20, PAU21, PAU22, PAU23, PAU24, PAU3, PAU4, PAU5, PAU6, PAU8, PAU9, PBN1, PBR1, PFS1, PGA1, PHO85, PIR1, PIR3, PIR5,
PKC1, PMI40, PMT1, PMT2, PSA1, PST1, PTC1, PTP2, PTP3, PUN1, QDR1, QDR3, RHO1, RHO2, RIM101, RIM21, ROT1, ROT2, RPI1, RPS9A, RRT12, RRT8, SBE2, SBE22, SCW10,
SCW11, SCW4, SED1, SHE10, SIM1, SKG1, SKN1, SLG1, SLT2, SMI1, SMK1, SNF1, SOD1, SPI1, SPO73, SPO75, SPO77, SPR1, SPS1, SPS100, SPS2, SPS22, SPT14, SRL1, SSP1,
SSP2, SUN4, SUR7, SVP26, SWM1, TAX4, TCO89, TEP1, TIP1, TIR1, TIR2, TIR3, TIR4, TOR1, TSC11, TUS1, UBC7, UTH1, UTR2, VAN1, VMA9, VPS54, WSC2, YEH2, YGP1,
YNL194C, YPS1, YPS3, YPS6, YPS7, YUR1, YVH1, ZEO1, ZRG8
